# [4Fe-4S] cluster assembly

Organism: Aspergillus nidulans FGSC A4
Source: Gene Ontology annotations
Aspect: biological process
Evidence codes: IEA electronic annotation

The incorporation of four iron atoms and four sulfur atoms into an iron-sulfur cluster.

Genes annotated directly (3):
- ANIA_04304 (monothiol glutaredoxin GRX5): involved in, IEA
- ANIA_00447 (NifU family protein): involved in, IEA
- isa1 (Fe-binding Fe/S cluster assembly protein ISA1): involved in, IEA

Identifier: GO:0044572
Synonyms: 4Fe-4S cluster assembly
Parent terms: is a iron-sulfur cluster assembly
